# Hyphema

Organism: Homo sapiens
Source: Human Phenotype Ontology gene annotations

Bleeding in the anterior chamber of the eye.

Genes with this phenotype in their diseases (3):
- ATOH7 (atonal bHLH transcription factor 7): persistent hyperplastic primary vitreous, autosomal recessive (OMIM:221900)
- ZEB2 (zinc finger E-box binding homeobox 2): Mowat-Wilson syndrome due to a ZEB2 point mutation (ORPHA:261552, very rare)
- HBB (hemoglobin subunit beta): Sickle cell anemia (ORPHA:232, occasional)

Identifier: HP:0011886
Parent terms: is a Hemorrhage of the eye
